# ventricular cardiac muscle tissue development (GO:0003229)

Organism: Homo sapiens
Source: miEAA, GO Annotations indirect mature

microRNAs (24):
- hsa-miR-8485
- hsa-miR-548az-5p
- hsa-miR-29a-3p
- hsa-miR-329-3p
- hsa-miR-7-2-3p
- hsa-miR-603
- hsa-miR-223-5p
- hsa-miR-3941
- hsa-miR-183-3p
- hsa-miR-5688
- hsa-miR-4789-3p
- hsa-miR-548ah-5p
- hsa-miR-297
- hsa-miR-3609
- hsa-miR-3924
- hsa-miR-548t-5p
- hsa-miR-362-3p
- hsa-miR-495-3p
- hsa-miR-7-1-3p
- hsa-miR-3613-3p
- hsa-miR-511-3p
- hsa-miR-5011-5p
- hsa-miR-190a-3p
- hsa-miR-567
